# ZACN

Organism: Homo sapiens
Source: Enrichr library BioPlex 2017
Set type: proteins that physically interact with the named protein or belong to its complex
Resource: http://bioplex.hms.harvard.edu/

Genes (42):
ALG9, AMIGO1, ATP11C, C1QL1, CCPG1, COA1, DIPK1A, DNAJB9, DPY19L4, EDA, EDEM1, EMC1, FAM241A, FAM241B, FZD7, GJA1, GJC1, GP1BB, GPAA1, GRAMD1A, ITGA2, KIAA2013, LMBR1, LOC100507680, LRRC8C,
MFAP3, MFSD8, MOSPD2, MR1, PLPPR3, POMT1, SLC41A3, SLC43A1, SLC47A1, SUN1, TMEM214, TMEM219, TMEM39A, TMTC3, TMX4, TRPM7, TTC17
